Organism: Mus musculus
Source: miEAA, GO Annotations indirect mature

microRNAs (2):
mmu-miR-324-3p mmu-miR-9-5p

microRNA set: protein transport into plasma membrane raft (GO:0044861)
